PD230245
Homo sapiens, Probes & Drugs

Targets (13):
- ALDH1A1 (aldehyde dehydrogenase 1 family member A1): biochemical pActivity 5.15
- CYP1A2 (cytochrome P450 family 1 subfamily A member 2): biochemical pActivity 5.15
- CYP2C9 (cytochrome P450 family 2 subfamily C member 9): biochemical pActivity 5.2
- HTT (huntingtin): biochemical pActivity 4.75
- FTL (ferritin light chain): biochemical pActivity 4.55
- LMNA (lamin A/C): biochemical pActivity 4.85
- EPHA4 (EPH receptor A4): biochemical pActivity 5.58
- CYP3A4 (cytochrome P450 family 3 subfamily A member 4): biochemical pActivity 4.8
- NPSR1 (neuropeptide S receptor 1): biochemical pActivity 5.0
- TGR: biochemical pActivity 4.3
- L3MBTL1 (L3MBTL histone methyl-lysine binding protein 1): biochemical pActivity 4.7
- MAPT (microtubule associated protein tau): biochemical pActivity 4.93
- CYP2C19 (cytochrome P450 family 2 subfamily C member 19): biochemical pActivity 4.95
